# VI-14 flavonoid

Organism: Homo sapiens
Source: Harmonizome dataset CTD Gene-Chemical Interactions
Set type: chemical
Association: gene-chemical associations by manual literature curation
Measurement: association by literature curation

Genes (11):
FOS, JUN, MAPK1, MAPK3, MAPK8, MAPK9, MMP2, MMP9, RELA, TIMP1, TIMP2

Link: http://ctdbase.org/detail.go?type=chem&acc=C573672
